Disease: early childhood-onset progressive leukodystrophy
Species: Rattus norvegicus
Database: Alliance of Genome Resources disease annotations
Description: A leukodystrophy characterized by infantile onset of stagnation and regression of motor and language development progressing to complete lack of communication and purposeful movement that has material basis in homozygous mutation in the ACER3 gene on chromosome 11q13.
Identifier: DOID:0070744
Synonyms: ACER3-related condition; alkaline ceramidase 3 deficiency; early childhood-onset progressive leukodystrophy; PLDECO
Parent terms: is a autosomal recessive disease; is a leukodystrophy
Evidence codes: IEA electronic annotation

Associated genes (1):
- Acer3 (alkaline ceramidase 3): implicated via orthology, IEA based on ACER3 (Hsa)
